Organism: Mus musculus
Source: CellMarker 2.0
Tissue: Retina
Condition: normal

Marker genes (2):
- Hmgn2 (high mobility group nucleosomal binding domain 2): experiment (PMID 34273276)
- Ptgis (prostaglandin I2 (prostacyclin) synthase): experiment (PMID 34273276)

Cell type: Venous cell, Retina
Papers: Specialized endothelial tip cells guide neuroretina vascularization and blood-retina-barrier formation. Developmental cell 2021 (PMID 34273276)
